Organism: Homo sapiens
Source: Human Protein Atlas

Genes (92):
NT5C1B-RDH14, PPP1R3D, DNAH6, CCT8, FLACC1, CLIC4, KIF14, CDK1, CAMK2A, SPMIP9, DCTN2, CYB5R3, CAMK2B, RIBC2, PIK3R3, CC2D2A, ATP6V0A2, CCT2, ODF2, PSMA4, ARL13A, COASY, CLNS1A, KDR, STAT6,
CAMK2G, CAV1, C16orf78, DUSP21, CFAP221, EFHB, AFG3L2, RSPH4A, NDRG1, ENSG00000282218, CCDC34, DNAI3, DNAI2, KIF3B, GOPC, DNAAF4, ACTR10, ATG7, P3R3URF-PIK3R3, SAXO2, KIF26A, PSMA6, NDUFB11, SUMO4, ATP5F1D,
ODAD1, TPPP2, DNAAF19, SUMO3, PMFBP1, CAPN2, CTNNA1, PSMD5, CEP162, LNPK, H1-7, CAMK2D, ODF1, PTPRK, SUMO2, CBY2, AIFM1, ABHD2, IFT88, HAUS6, SELENOP, CASP8, TEKT2, CATIP, RAB11FIP4,
CEP55, SLC22A14, IZUMO4, SPMIP7, ABLIM1, NT5C1B, GLUL, KIF5C, MRPS35, CDK20, DLAT, TTC21B, ITGB6, NDUFS2, MAK, TEKT4, SCN10A

Gene class: Connecting piece (subcellular location)
